Stickler syndrome, type 4
Homo sapiens, GenCC gene-disease validity submissions

Identifier: MONDO:0013590

Genes (1):
- COL9A1 (collagen type IX alpha 1 chain): moderate (autosomal recessive, Ambry Genetics); definitive (autosomal recessive, ClinGen) PMID:8464901 PMID:15802199; strong (autosomal recessive, Genomics England PanelApp); strong (autosomal recessive, Labcorp Genetics (formerly Invitae)) PMID:8197187 PMID:8464901; 1 more
